# regulation of mitotic cell cycle, embryonic

Organism: Danio rerio
Source: FishEnrichr library Phenotype GeneRIF
Set type: genes linked to the term through PubMed papers that mention both

Genes (13):
- pdcd2 (programmed cell death 2)
- map9 (microtubule-associated protein 9)
- tp53 (tumor protein p53)
- ssrp1a (structure specific recognition protein 1a)
- hoxb1b (homeobox B1b)
- aurka (aurora kinase A)
- dmbx1a (diencephalon/mesencephalon homeobox 1a)
- vsx2 (visual system homeobox 2)
- esco2 (establishment of sister chromatid cohesion N-acetyltransferase 2)
- pdx1 (pancreatic and duodenal homeobox 1)
- kif11 (kinesin family member 11)
- 192346
- pmaip1 (phorbol-12-myristate-13-acetate-induced protein 1)
